positive regulation of helicase activity
Homo sapiens, Gene Ontology annotations

Any process that activates or increases the activity of a helicase.

Identifier: GO:0051096
Synonyms: up regulation of helicase activity; up-regulation of helicase activity; upregulation of helicase activity
Parent terms: is a positive regulation of ATP-dependent activity; is a positive regulation of catalytic activity
Aspect: biological process
Evidence codes: IDA direct assay

Genes annotated directly (2):
- CHTOP (chromatin target of PRMT1): involved in, IDA PMID:23299939
- SSBP1 (single stranded DNA binding protein 1): involved in, IDA PMID:12975372
